GO term: negative regulation of HRI-mediated signaling
Species: Gallus gallus
Database: Gene Ontology annotations
Description: Any process that stops, prevents, or reduces the frequency, rate or extent of HRI-mediated signaling.
Identifier: GO:0141191
Parent terms: is a biological regulation
Aspect: biological process
Evidence codes: IEA electronic annotation

Genes annotated directly (1):
- UBR4 (ubiquitin protein ligase E3 component n-recognin 4): involved in, IEA
